structure
Homo sapiens, Harmonizome dataset GeneRIF Biological Term Annotations

Set type: biological term
Association: gene-biological term associations from literature-supported statements describing functions of genes
Measurement: association by literature curation

Genes (2630):
A2M, AADAT, ABCA1, ABCA4, ABCB1, ABCB6, ABCB9, ABCC1, ABCC10, ABCC9, ABCD3, ABCG2, ABL1, ABL2, ABO, ABRACL, ACAD9, ACADS, ACAN, ACAT1, ACAT2, ACD, ACE, ACE2, ACHE,
ACKR1, ACMSD, ACOT13, ACOT2, ACP1, ACP2, ACP3, ACSM2A, ACTA1, ACTA2, ACTB, ACTL6A, ACTN2, ACTN3, ACTN4, ACTR2, ACTR3, ACTRT1, ACTRT2, ACVR1, ACVR2A, ACVR2B, ACVRL1, ADAM10, ADAM15,
ADAM17, ADAM33, ADAM8, ADAMTS13, ADAMTS20, ADAMTS4, ADAMTS5, ADCYAP1, ADCYAP1R1, ADGRG6, ADGRV1, ADIPOQ, ADM, ADORA1, ADORA2A, ADORA2B, ADRB2, AFDN, AFF1, AFM, AGA, AGER, AGO1, AGO2, AGPAT3,
AGT, AGTR1, AGTR2, AGXT, AHCY, AHSP, AICDA, AIF1L, AIMP1, AIP, AIRE, AK1, AK4, AK6, AKR1A1, AKR1B1, AKR1C3, AKR1C4, AKR1D1, AKR7A2, AKT1, AKT2, ALAS1, ALB, ALDH1B1,
ALDH2, ALDH4A1, ALDOB, ALK, ALKBH1, ALKBH2, ALOX12, ALOX15, ALOX15B, ALOX5, ALPL, ALPP, AMBP, AMELX, AMFR, AMT, AMY1A, ANAPC7, ANKS6, ANP32A, ANP32E, ANPEP, ANTXR1, ANTXR2, ANXA13,
ANXA5, ANXA6, AOC1, AOC3, AP1G1, AP2B1, APAF1, APBB1, APC, APCS, APEX1, API5, APLN, APLNR, APOA1, APOA2, APOA4, APOB, APOBEC2, APOBEC3A, APOBEC3C, APOBEC3F, APOBEC3G, APOC1, APOC2,
APOC3, APOE, APOH, APOM, APP, APRT, AQP1, AQP11, AQP12A, AQP4, AQP7, AQP8, AR, ARF1, ARF6, ARFGEF1, ARFGEF3, ARFIP2, ARG1, ARHGAP19, ARHGAP21, ARHGAP35, ARHGEF11, ARHGEF12, ARHGEF25,
ARID1B, ARID3A, ARIH1, ARL1, ARL2, ARL2BP, ARL4A, ARL5A, ARTN, AS3MT, ASAP3, ASF1A, ASH2L, ASIC3, ASMT, ASPA, ASRGL1, ASS1, ATAT1, ATF3, ATG16L1, ATG2A, ATG4B, ATIC, ATM,
ATOX1, ATP10A, ATP1A2, ATP1B1, ATP2A1, ATP2A2, ATP2B1, ATP2B2, ATP2B3, ATP2B4, ATP6AP2, ATP6V0E2, ATP6V1C1, ATP7A, ATP7B, ATR, ATRIP, ATRX, ATXN1, ATXN10, ATXN2, ATXN3, AURKA, AVIL, AVPR2,
AXIN1, AXL, AZF1, AZGP1, B2M, B3GALNT2, B3GLCT, B3GNT2, B4GALT2, BACE1, BACE2, BACH2, BAD, BAG6, BAIAP2, BAIAP2L1, BAK1, BARD1, BAX, BBOX1, BCAR1, BCHE, BCKDHB, BCKDK, BCL10,
BCL2, BCL2A1, BCL2L1, BCL2L10, BCL2L11, BCL2L2, BCL6, BCOR, BCR, BDNF, BEAN1, BEST1, BGLAP, BHLHE41, BID, BIN1, BIRC2, BIRC5, BIRC7, BMP1, BMP15, BMP2, BMP6, BMP7, BMPR1A,
BPGM, BRAF, BRAT1, BRCA1, BRCA2, BRD2, BRD4, BRIP1, BRPF1, BSG, BSN, BST1, BST2, BTAF1, BTC, BTG2, BTK, BTLA, BTNL2, BTRC, BUB1, BUB1B, BUD23, C11orf68, C1QA,
C1QB, C1QC, C1QTNF5, C1R, C3, C4A, C4BPA, C4BPB, C5, C6, C8A, C8G, CA1, CA2, CA6, CA8, CAB39, CABIN1, CABP1, CACNA1A, CACNA1C, CACNA1S, CADM1, CALCA, CALCRL,
CALM1, CALM2, CALML5, CAMK2B, CAMK2D, CAMK2G, CAMP, CANX, CAPN1, CAPN10, CAPS, CARD11, CARD19, CARD8, CARTPT, CASC3, CASK, CASP1, CASP2, CASP3, CASP6, CASP8AP2, CASQ2, CASR, CAV1,
CBLIF, CBS, CBX1, CBX3, CBY1, CCL20, CCL21, CCL3, CCL4, CCL5, CCN1, CCN2, CCNB1, CCNC, CCND1, CCND3, CCNDBP1, CCNE1, CCR1, CCR2, CCR5, CD109, CD14, CD164, CD177,
CD19, CD1B, CD1D, CD207, CD247, CD274, CD28, CD2AP, CD33, CD36, CD38, CD3D, CD3E, CD3G, CD4, CD40, CD5, CD52, CD55, CD69, CD81, CD83, CD84, CD86, CD96,
CD99, CDC14B, CDC27, CDC37, CDC42, CDC6, CDH1, CDH23, CDHR1, CDK11A, CDK2, CDK4, CDK6, CDK7, CDK8, CDKL5, CDKN1A, CDKN1B, CDKN1C, CDKN2A, CDNF, CEACAM1, CEBPB, CENPA, CENPB,
CENPE, CENPI, CENPS, CEP126, CEP135, CEP43, CEP55, CERT1, CES1, CES2, CETN2, CETP, CFB, CFD, CFH, CFHR1, CFHR3, CFL1, CFTR, CGAS, CGB3, CHAD, CHAT, CHCHD3, CHD1,
CHDH, CHEK1, CHEK2, CHGA, CHIA, CHID1, CHMP1B, CHRM2, CHRM3, CHRNA3, CHRNA5, CHRNB2, CHRNB4, CHURC1, CIB1, CIDEC, CIITA, CISD1, CIT, CKB, CKM, CKMT2, CLCN4, CLCNKA, CLCNKB,
CLDN2, CLDN4, CLDN5, CLDN7, CLEC11A, CLEC1B, CLEC4M, CLIC1, CLIC2, CLIC3, CLRN1, CLSPN, CLSTN3, CLTC, CLU, CMTM1, CNDP2, CNNM2, CNOT1, CNOT2, CNOT3, CNOT9, CNP, CNR1, CNTF,
CNTN1, CNTROB, COCH, COG4, COG5, COG7, COL10A1, COL15A1, COL17A1, COL18A1, COL1A1, COL1A2, COL25A1, COL2A1, COL4A1, COL4A3, COL9A1, COLEC12, COMMD1, COMP, COMT, COPG1, COPZ2, CORO1A, CP,
CPA2, CPA4, CPAP, CPB1, CPB2, CPEB3, CPLX1, CPM, CPN1, CPNE1, CPSF6, CPT2, CR1, CR2, CRABP2, CRADD, CRAT, CRB1, CRBN, CREB1, CREBBP, CRH, CRHBP, CRHR1, CRISP3,
CRK, CRKL, CRP, CRTC2, CRYAA, CRYAB, CRYBB1, CRYBB2, CRYBG1, CRYGC, CRYGD, CSDE1, CSF1R, CSF2RA, CSF2RB, CSF3, CSF3R, CSH1, CSMD1, CSMD2, CSMD3, CSNK2A1, CSNK2B, CSPG4, CSRP3,
CST3, CST9L, CSTA, CSTB, CSTF2T, CTAG1B, CTCFL, CTDP1, CTDSP1, CTF1, CTH, CTIF, CTNNA1, CTNNB1, CTNNBIP1, CTNNBL1, CTNND1, CTSC, CTSE, CTSK, CTSL, CTSS, CTTN, CUBN, CUL1,
CUL3, CUL4B, CUL5, CX3CL1, CXADR, CXCL10, CXCL11, CXCL12, CXCL5, CXCL8, CXCL9, CXCR1, CXCR2, CXCR3, CXCR4, CYB5R3, CYCS, CYGB, CYLD, CYP11A1, CYP11B2, CYP19A1, CYP1A1, CYP1B1, CYP21A2,
CYP27B1, CYP2A13, CYP2A6, CYP2B6, CYP2C8, CYP2C9, CYP2D6, CYP2R1, CYP3A4, CYP7A1, DAAM1, DACH1, DAO, DAOA, DAPK1, DARS1, DBNL, DCAF1, DCD, DCDC2, DCN, DCP2, DCX, DCXR, DDB1,
DDB2, DDR1, DDX3X, DDX3Y, DDX50, DDX6, DECR1, DEFA1, DEFA4, DEFA5, DEFA6, DEFB1, DEFB103B, DEFB4A, DEK, DENND5A, DES, DFFA, DHPS, DHX9, DICER1, DIO1, DIO2, DIO3, DKK1,
DKK3, DLAT, DLD, DLG1, DLX3, DLX4, DMC1, DMD, DMPK, DMTN, DNAJA1, DNAJB1, DNAJC24, DNAJC3, DNASE1, DNM1, DNM1L, DNMT1, DNMT3A, DNMT3B, DNPEP, DOCK1, DOCK2, DOHH, DOK1,
DOK4, DOK5, DOK7, DPAGT1, DPEP1, DPF2, DPH3, DPP10, DPP4, DPY30, DPYD, DRC1, DRD1, DRD2, DRD3, DRD4, DRD5, DROSHA, DSC3, DSG1, DSG2, DST, DTNA, DTNBP1, DTX3L,
DUP22Q11.2, DUSP1, DUSP10, DUSP11, DUSP13B, DUSP14, DUSP15, DUSP18, DUSP19, DUSP26, DUSP4, DUSP5, DUSP8, DUSP9, DUT, DYNLRB1, DYSF, E2F1, EBF1, ECE1, ECI1, ECT2, EDA, EDA2R, EDEM1,
EDN1, EEA1, EEF1A1, EEF1A2, EEF1B2P2, EEF1E1, EFEMP1, EFNB2, EGF, EGFR, EGLN2, EHD1, EHMT2, EIF2AK2, EIF2B1, EIF2B5, EIF2S1, EIF3A, EIF4A3, EIF4B, EIF4E, EIF4G1, EIF4G2, EIF5, EIF5A,
ELAC2, ELAVL1, ELK4, ELMO1, ELN, ELOB, ELOC, EME1, EML1, EMSY, ENAM, ENO1, ENO2, ENOPH1, ENOSF1, ENPP1, ENPP7, ENSA, EP300, EP400, EPB41, EPB41L3, EPB42, EPCAM, EPG5,
EPHA1, EPHA2, EPHB1, EPHB4, EPM2A, EPO, ERAP1, ERAP2, ERBB2, ERBB3, ERBB4, ERC1, ERCC1, ERCC3, ERCC6, ERG, ERH, ERI1, ERP27, ERP29, ERP44, ERVFRD-1, ERVW-1, ESCO2, ESPN,
ESR1, ESR2, ESRRA, ESRRG, ESYT2, ETFA, ETS1, EXOSC10, EZR, F10, F11, F11R, F12, F13A1, F2, F2R, F3, F5, F7, F8, F9, FAAP24, FABP1, FABP5, FABP6,
FABP7, FADD, FAF1, FAF2, FAHD2A, FAM114A1, FAM3B, FANCM, FARS2, FARSB, FAS, FASLG, FASN, FBN1, FBP1, FBXO45, FBXO7, FCAR, FCER1A, FCER2, FCGR1A, FCGR2A, FCGRT, FCHO2, FCN1,
FCRL4, FCRL5, FDPS, FDX1, FECH, FEN1, FERD3L, FES, FFAR1, FGA, FGB, FGF1, FGF12, FGF19, FGF2, FGF20, FGF23, FGFR1, FGFR2, FGFR3, FGG, FH, FHIT, FIBCD1, FKBP14,
FKBP1A, FKBP3, FKBP5, FKBP8, FLG, FLNA, FLNB, FLNC, FLT1, FLT3, FMO3, FMOD, FMR1, FN1, FOLH1, FOLR1, FOS, FOXL2, FOXO4, FOXP2, FOXP3, FPGT, FPR1, FRAS1, FRG1,
FRK, FSCN1, FSCN2, FSHR, FST, FSTL3, FTL, FTMT, FTO, FUBP1, FURIN, FUS, FXN, FXYD1, FXYD3, FXYD4, FZD3, G6PC1, G6PD, GABARAP, GABBR1, GABBR2, GABPB1, GABRG2, GAD1,
GAD2, GAK, GALE, GALK1, GALM, GALNS, GALP, GAPDH, GAPDHS, GARS1, GAS6, GATA1, GBA1, GBA2, GBA3, GBE1, GC, GCC2, GCG, GCGR, GCHFR, GCK, GCKR, GCNT1, GDAP1,
GDF5, GEM, GEMIN2, GET4, GFER, GFM1, GFRA3, GFUS, GGA1, GGA3, GGCT, GGCX, GGH, GGPS1, GGT1, GH1, GHR, GHRL, GHSR, GIMAP7, GIP, GJA1, GJA4, GJB2, GLB1,
GLIPR1, GLP1R, GLRA1, GLRA3, GLRX5, GLS, GLUD1, GLUD2, GLUL, GM2A, GMEB1, GMNN, GMPR2, GNAQ, GNAS, GNB4, GNE, GNG3, GNL3, GNLY, GNPDA1, GNRHR, GOLGA4, GP1BA, GP6,
GPAA1, GPBAR1, GPC1, GPD1, GPHN, GPI, GPX1, GPX4, GRB10, GRB7, GRIA1, GRIA2, GRIN2B, GRIP1, GRK1, GRM1, GRM2, GRM5, GRM6, GRPEL1, GSAP, GSK3B, GSKIP, GSN, GSTA1,
GSTA4, GSTK1, GSTM2, GSTO1, GSTP1, GTF2F1, GTF2H2, GTF2H5, GTF2I, GUCA1A, GUCA1C, GUCY1B1, GZMB, GZMK, H1-8, H19, H2AX, H3-4, H3C15, H4C16, HACD3, HAMP, HARS1, HBA1, HBA2,
HBB, HBD, HBE1, HBEGF, HBG1, HCCAT5, HCFC1, HCK, HCN1, HCRTR2, HDAC1, HDAC3, HDAC4, HDAC5, HDAC6, HDAC7, HDAC8, HDAC9, HEBP2, HEPH, HEXA, HEXB, HGF, HHIP, HIF1A,
HIF1AN, HINT1, HINT2, HIP1, HJURP, HLA-A, HLA-B, HLA-DMA, HLA-DMB, HLA-DPA1, HLA-DPB1, HLA-DQA1, HLA-DQB1, HLA-DRA, HLA-DRB1, HLA-E, HLA-G, HM13, HMBS, HMGA1, HMGA2, HMGB1, HMGCL, HMGCR, HMGN5,
HMMR, HMOX1, HNF1B, HNF4A, HNMT, HNRNPA1, HNRNPA2B1, HNRNPD, HNRNPF, HOXA@, HOXD13, HP, HPGD, HPGDS, HPRT1, HPSE, HRAS, HRH1, HRH3, HRH4, HSBP1, HSD11B1, HSD17B10, HSD17B14, HSD17B4,
HSF1, HSP90AA1, HSPA4, HSPA5, HSPB8, HSPD1, HSPE1, HTR2B, HTR2C, HTR3A, HTR4, HTRA1, HTRA2, HTRA3, HTT, HVCN1, HYAL1, HYAL2, IAPP, ICAM1, ICMT, IDO1, IDS, IFIH1, IFIT5,
IFNA2, IFNAR1, IFNB1, IFNL1, IFNL3, IFRD1, IFT88, IGBP1, IGF1, IGF1R, IGF2, IGF2R, IGFBP1, IGFBP2, IGFBP5, IGHA1, IGHE, IGHMBP2, IGKV2-26, IGLC2, IGLC3, IGLV@, IKBKG, IKZF1, IKZF2,
IKZF3, IL10, IL12B, IL12RB1, IL15, IL15RA, IL17A, IL17F, IL18R1, IL19, IL1B, IL1R1, IL1RAPL1, IL1RN, IL2, IL20RB, IL21, IL21R, IL22, IL22RA1, IL23A, IL2RA, IL2RB, IL2RG, IL33,
IL33R, IL4, IL4I1, IL5, IL5RA, IL6, IL6R, IL6ST, ILK, IMMT, ING4, INHBA, INPP5D, INPPL1, INS, INSL3, INSR, IQGAP1, IRAG1, IRAK2, IRAK4, IRF3, IRF5, IRF7, ISG15,
ITGA1, ITGA2B, ITGA5, ITGAL, ITGAM, ITGAV, ITGAX, ITGB1, ITGB1BP1, ITGB2, ITGB3, ITGB4, ITGB5, ITGB6, ITLN1, ITPKA, ITSN1, JAG1, JAK2, JAK3, JMJD6, JPH4, JTB, KARS1, KAT2A,
KAT2B, KAT6A, KCNA3, KCNA4, KCNA5, KCNE1, KCNE2, KCNH2, KCNH5, KCNIP2, KCNIP4, KCNJ2, KCNJ5, KCNJ6, KCNJ8, KCNK1, KCNK3, KCNK4, KCNMA1, KCNN4, KCNQ1, KCNQ3, KCNQ4, KCTD12, KCTD5,
KDM1A, KDM4A, KDM5B, KDM8, KDR, KEAP1, KHK, KIF11, KIF15, KIF1A, KIF21A, KIF22, KIF7, KIN, KIR2DS2, KIR2DS4, KIR3DL1, KIR3DL2, KISS1, KISS1R, KLF1, KLF6, KLK3, KLK4, KLK6,
KLK7, KLKB1, KLRC1, KLRD1, KLRF2, KLRK1, KMT2A, KMT2E, KMT5A, KMT5B, KMT5C, KNL1, KPNB1, KRIT1, L1CAM, L3MBTL2, LACRT, LAIR1, LALBA, LAMA1, LAMA2, LAMP1, LAMP2, LAMP3, LAMTOR5,
LAP3, LARP6, LCK, LCMT1, LCN1, LDB3, LDLR, LDLRAP1, LEAP2, LEP, LGALS1, LGALS13, LGALS3, LGALS7, LGALS9, LGALSL, LGI4, LHCGR, LIF, LIFR, LIG1, LIG4, LILRA2, LILRB1, LILRB4,
LIMK1, LIMK2, LIN7C, LMAN1, LMNA, LMNB2, LMO2, LNPEP, LPAR2, LPL, LRBA, LRIF1, LRP1, LRP5, LRP6, LRP8, LRPAP1, LRRK2, LRRTM3, LTBP1, LTC4S, LTF, LVRN, LY96, LYNX1,
LYZ, MAD2L1, MAD2L2, MADCAM1, MAGOH, MALT1, MAML1, MANF, MAOA, MAOB, MAP1LC3A, MAP2, MAP2K2, MAP2K6, MAP3K5, MAPK1, MAPK14, MAPK3, MAPKAPK2, MAPKAPK3, MAPRE1, MAPT, MARK2, MARK4, MASP1,
MASP2, MAT2B, MBD4, MBL2, MC1R, MC4R, MCF2, MCFD2, MCL1, MCM4, MDC1, MDM2, MDM4, MECP2, MECR, MED14, MED21, MED25, MEF2A, MEF2B, MEFV, MET, MFGE8, MFN1, MFN2,
MGAM, MGAT5B, MGLL, MIA, MICA, MICAL1, MID1, MIF, MIP, MIR137, MIR17, MIR18A, MIR20A, MIR21, MIR222, MIR30A, MIR92A1, MIRLET7G, MIS18A, MIS18BP1, MITF, MKI67, MKNK1, MLANA, MLF1,
MLH1, MME, MMP1, MMP10, MMP12, MMP13, MMP14, MMP16, MMP2, MMP3, MMP7, MMP9, MMUT, MOG, MORF4L1, MPHOSPH8, MPO, MPP1, MPST, MPZ, MRAP, MRE11, MS4A1, MSH6, MSMB,
MST1R, MSTN, MT-ND1, MT-ND5, MT-TM, MT1A, MT3, MTA1, MTDH, MTERF1, MTERF4, MTHFD1L, MTHFR, MTM1, MTMR2, MTNR1B, MTR, MTRR, MUC16, MUC2, MUC4, MUC5AC, MUC5B, MUC7, MUS81,
MVB12B, MVP, MX1, MYB, MYBPC2, MYBPC3, MYC, MYCN, MYD88, MYH10, MYH9, MYO10, MYO5A, MYO6, MYO7A, MYOC, MYOF, MYOT, MYSM1, MZF1, N4BP2, NAA20, NAA25, NAE1, NAGA,
NAGS, NAMPT, NANOG, NANS, NAT1, NAT2, NBAS, NBN, NBR1, NCAM2, NCBP1, NCBP2, NCF1C, NCF2, NCOA2, NCOA4, NCOR1, NCOR2, NCR1, NCR2, NCR3, NCR3LG1, NDC80, NDEL1, NDP,
NDRG3, NDRG4, NDUFA2, NDUFS3, NDUFS4, NEBL, NECTIN1, NECTIN2, NECTIN4, NEDD4L, NEDD8, NEDD9, NEK2, NEK6, NES, NEUROD1, NEWENTRY, NF2, NFAT5, NFATC1, NFE2L2, NFKB1, NFKB2, NFRKB, NFYA,
NFYB, NFYC, NGB, NGF, NGFR, NHEJ1, NHERF1, NHERF2, NHLH2, NID2, NIFK, NIN, NKX2-5, NLRC5, NLRP1, NLRP3, NME1, NMNAT1, NMRK1, NOD1, NOD2, NOG, NONO, NOS1, NOS2,
NOS3, NOTCH1, NOTCH2, NOX1, NPC1L1, NPHS1, NPHS2, NPL, NPM1, NPM2, NPR2, NPR3, NPY4R, NQO1, NQO2, NR0B1, NR0B2, NR1D1, NR1H2, NR1H3, NR1I2, NR1I3, NR3C1, NR3C2, NR4A2,
NR5A2, NRG1, NRXN1, NRXN3, NSD1, NSMAF, NSUN4, NT5C2, NTF3, NTNG2, NTS, NTSR1, NUCB1, NUCLEOLIN, NUDT1, NUDT2, NUDT21, NUDT5, NUP107, NUP133, NUP155, NUP210, NUP93, NUP98, NXF1,
OARD1, OCLN, ODF4, OGA, OGG1, OGT, OIP5, OLR1, OPA1, OPRD1, OPRK1, OPRL1, OPRM1, OPTN, ORC1, ORC4, ORM1, ORM2, OSBP, OSM, OSMR, OST4, OSTF1, OTUB1, OTUB2,
OXA1L, OXCT1, OXSR1, P2RX3, P2RX7, P2RY12, P4HB, P4HTM, PA2G4, PABPC1, PABPN1, PACSIN1, PADI4, PAG1, PAH, PAIP1, PAK1, PALB2, PALS1, PAPPA, PAPSS1, PARD6A, PARG, PARK7, PARN,
PARP1, PARP2, PARS2, PAX3, PAX6, PBK, PCCA, PCK1, PCMT1, PCNA, PCOLCE, PCSK9, PDCD10, PDCD5, PDCD6IP, PDCL2, PDE2A, PDE4B, PDE4D, PDE5A, PDE7A, PDHX, PDIA2, PDIA3, PDK3,
PDPK1, PDXK, PEA15, PEBP1, PECAM1, PER1, PEX14, PEX19, PEX3, PEX5, PF4, PGAP1, PGF, PGK1, PGLYRP1, PGR, PHB1, PHB2, PHF10, PHF13, PHGDH, PHPT1, PI3, PI4KB, PIAS1,
PICALM, PIGR, PIK3CA, PIK3CG, PIK3R1, PIK3R2, PILRA, PIM1, PIN1, PINK1, PIP, PITPNA, PITX2, PIWIL1, PKD1, PKD1L2, PKD1L3, PKD2, PKLR, PKM, PKP1, PLA2G10, PLA2G2A, PLA2G7, PLAAT3,
PLAU, PLAUR, PLCB1, PLCB3, PLCH1, PLCZ1, PLEC, PLEK, PLEKHA3, PLEKHB2, PLG, PLIN1, PLK1, PLK2, PLN, PLOD2, PLSCR3, PLXNB1, PMCH, PMM1, PMP2, PMP22, PMS2, PMVK, PNLIP,
PNMT, PNP, PODXL, POFUT2, POLB, POLD2, POLD3, POLE2, POLG, POLG2, POLH, POLI, POLK, POLR2F, POLR3C, POLRMT, POM121, POMT1, POMT2, PON1, POP1, POR, POT1, POU2F1, POU6F1,
PPARA, PPARG, PPARGC1A, PPFIBP2, PPIA, PPID, PPIL1, PPIL4, PPM1D, PPM1K, PPP1CA, PPP1CB, PPP1CC, PPP1R10, PPP1R12A, PPP1R13L, PPP1R1B, PPP1R8, PPP3CA, PPP3R1, PPP5C, PPT1, PPT2, PPWD1, PRAME,
PRB2, PRCP, PRDM16, PRDM9, PRDX1, PRDX2, PRDX4, PRDX5, PREP, PREPL, PRF1, PRG2, PRIM2, PRKAA2, PRKAB1, PRKACA, PRKACG, PRKCA, PRKCB, PRKCD, PRKCE, PRKCI, PRKD1, PRKDC, PRKG1,
PRKG2, PRKN, PRL, PRLR, PRMT3, PRMT5, PRNP, PROM1, PROZ, PRPF18, PRPF31, PRPF40A, PRPH2, PRPS1, PRSS27, PRSS3, PRSS50, PRTFDC1, PSAP, PSEN1, PSEN2, PSENEN, PSMD10, PSMD2, PSMD4,
PSPC1, PSPH, PTBP1, PTCH1, PTGDR2, PTGES, PTGIR, PTGIS, PTGS1, PTGS2, PTH, PTH1R, PTHLH, PTK2, PTK6, PTP4A1, PTP4A2P1, PTP4A3, PTPA, PTPN1, PTPN11, PTPN13, PTPN14, PTPN22, PTPN6,
PTPN7, PTPRC, PTPRD, PTPRJ, PTPRK, PTPRM, PTPRQ, PTPRZ1, PTRH1, PTTG1, PURB, PUS10, PVR, PYCARD, PYDC1, QPCT, QPRT, QSOX1, RAB11A, RAB11B, RAB11FIP3, RAB18, RAB1A, RAB1B, RAB25,
RAB27B, RAB2A, RAB3B, RAB3GAP1, RAB3GAP2, RAB43, RAB6A, RAB7A, RAB9A, RABGEF1, RAC1, RACGAP1, RACK1, RAD21, RAD23A, RAD23B, RAD51, RAD51D, RAD52, RAD54B, RAE1, RAF1, RALA, RALB, RAMP1,
RAN, RANBP1, RANBP2, RANBP3, RANGAP1, RAP1A, RAP1B, RAPH1, RARB, RARG, RASSF5, RB1, RBBP7, RBBP9, RBCK1, RBM12, RBM17, RBM8A, RBPJ, RBX1, RCC1, RCOR1, RCSD1, RECQL, RECQL4,
REG4, RELN, REN, RENBP, RET, REV1, REV3L, RFC1, RFK, RFX5, RFXAP, RGN, RGS19, RGS3, RGS6, RHCE, RHCG, RHD, RHO, RHOA, RHOD, RHOQ, RHOXF2, RIGI, RILP,
RIOX2, RIPK1, RIPK3, RLN2, RLN3, RN7SL1, RNASE1, RNASE2, RNASEH1, RNASEL, RNF111, RNF2, RNF31, RNF40, RNGTT, RNH1, RNR2, RNU1-4, RNU12-2P, RNU4-1, ROCK1, ROCK2, RP1, RPA1, RPL39L,
RPS6, RPS6KA1, RPSA, RPSAP11, RRAD, RRM1, RRM2, RRM2B, RRP1B, RS1, RTN4, RTN4R, RTRAF, RUNX1, RUNX2, RUVBL1, RUVBL2, RXFP1, RXRA, RYR1, RYR2, S100A1, S100A11, S100A12, S100A14,
S100A16, S100A3, S100A4, S100A9, S100B, S100P, S1PR1, SAMHD1, SASS6, SAT1, SATB1, SBDS, SCARB1, SCG5, SCGB1A1, SCLY, SCML2, SCN1A, SCN2A, SCN5A, SCP2, SCT, SDC1, SDCBP, SDSL,
SEC13, SEC14L2, SEC22A, SEC61A1, SEC63, SEL1L, SELENOP, SELL, SEM1, SEMA3A, SEMA3F, SEMG1, SEMG2, SENP1, SENP6, SEPSECS, SEPTIN4, SEPTIN6, SEPTIN7, SERPINA1, SERPINA12, SERPINA5, SERPINB4, SERPINB5, SERPINC1,
SERPIND1, SERPINE1, SERPINF1, SERPING1, SERPINI1, SETD1A, SETD2, SETD7, SF3B1, SF3B4, SF3B6, SFI1, SFMBT1, SFPQ, SFTPA1, SFTPA2, SFTPB, SFTPC, SFTPD, SGK1, SGO1, SH2D1A, SH2D3C, SH3KBP1, SHARPIN,
SHBG, SHH, SI, SIAH1, SIGLEC5, SIGLEC8, SIRT1, SIRT5, SIRT6, SKA1, SKA2, SKA3, SKI, SKP2, SLAMF6, SLBP, SLC10A1, SLC11A2, SLC12A6, SLC13A3, SLC13A4, SLC14A2, SLC17A1, SLC19A2, SLC1A3,
SLC20A2, SLC26A5, SLC29A1, SLC2A1, SLC2A4, SLC31A1, SLC38A4, SLC3A1, SLC3A2, SLC46A1, SLC4A1, SLC4A4, SLC6A1, SLC6A12, SLC6A4, SLC7A6, SLC7A7, SLC9A1, SLCO1B1, SMAD2, SMAD4, SMAD5, SMARCA4, SMARCC1, SMCHD1,
SMN1, SMO, SMPD1, SMUG1, SMURF2, SMYD2, SMYD3, SNAI1, SNAP23, SNAP25, SNCA, SNCB, SNU13, SNUPN, SNX1, SNX10, SNX11, SOAT1, SOCS2, SOCS4, SOD1, SOD2, SOD3, SOS1, SOST,
SOX4, SP1, SPARCL1, SPAST, SPDEF, SPI1, SPN, SPON1, SPON2, SPOP, SPP1, SPP2, SPTA1, SPTB, SPTBN2, SQSTM1, SRA1, SREBF1, SREBF2, SRF, SRGN, SRM, SRP19, SRP54, SRPK1,
SRR, SRRM1, SRXN1, SRY, SSB, SSNA1, SSPN, SSRP1, SST, SSU72, ST14, ST3GAL2, ST7, STAM2, STAT1, STAT5A, STAT5B, STEAP3, STIM1, STK11, STK36, STOM, STOML2, STRA13, STRADA,
STRN3, STS, STUB1, STX16, STX1A, STX2, STX6, STYXL2, SUB1, SULT1A1, SULT1E1, SULT2A1, SULT2B1, SUMF1, SUMO1, SUMO2, SUMO3, SUN2, SUOX, SUPT16H, SUPT4H1, SUPT5H, SUV39H1, SV2C, SVIL,
SYK, SYMPK, SYT15, TAC3, TACSTD2, TADA2A, TAF12, TAF4, TAGLN, TAP1, TAPBP, TARBP1, TARBP2, TARDBP, TAS2R1, TAS2R4, TBC1D10A, TBC1D15, TBK1, TBP, TBX20, TBXAS1, TCERG1, TCF3, TCF7L2,
TCIM, TCP1, TDG, TDO2, TDP1, TEK, TENM4, TERC, TERF1, TERF2, TERT, TET2, TEX14, TEX28, TF, TFAM, TFCP2, TFF3, TFG, TFPI2, TFRC, TG, TGFB1, TGFB3, TGFBI,
TGFBR2, TGM2, TGM3, TGS1, TH, THAP1, THBD, THBS1, THBS2, THBS4, THOP1, THPO, THRA, THRB, THY1, THYN1, TIMM10, TIMM50, TIMM9, TIMP3, TINF2, TJP1, TJP2, TK1, TKT,
TLE1, TLN1, TLR1, TLR10, TLR2, TLR3, TLR4, TLR5, TLR6, TMEM8B, TNF, TNFAIP3, TNFAIP6, TNFRSF10B, TNFRSF10C, TNFRSF12A, TNFRSF13C, TNFRSF14, TNFRSF1A, TNFRSF1B, TNFRSF6B, TNFRSF8, TNFSF10, TNFSF11, TNFSF13B,
TNFSF15, TNFSF9, TNKS, TNNC1, TNNI3, TNNT2, TNPO1, TNPO2, TNRC6C, TOMM40, TOP1, TOP2A, TOP2B, TOPBP1, TOR1A, TOX4, TP53, TP53BP1, TP63, TP73, TPH1, TPH2, TPI1, TPM1, TPM2,
TPMT, TPO, TPP1, TPP2, TPSAB1, TPST2, TRA, TRADD, TRAF3, TRAF4, TRAPPC3, TRAPPC4, TREM1, TREX1, TREX2, TRIM16, TRIM5, TRIM63, TRIM72, TRIO, TRK-TTT3-3, TRMT5, TRNT1, TRPA1, TRPC3,
TRPC4, TRPM1, TRPM8, TRPS1, TRPV1, TSC1, TSC22D1, TSFM, TSG101, TSHR, TSN, TTBK1, TTC1, TTN, TTPA, TTR, TUB, TUBG1, TULP1, TXN, TXNDC12, TXNDC17, TXNDC5, TXNIP, TXNL1,
TXNL4B, TXNRD1, TYK2, TYMP, TYMS, TYRP1, U2AF1, U2AF2, UBA3, UBC, UBD, UBE2A, UBE2D1, UBE2D2, UBE2D3, UBE2G2, UBE2I, UBE2L6, UBE2M, UBE2N, UBE2V2, UBE3A, UBL7, UBLCP1, UBN1,
UBQLN1, UBQLN2, UBR5, UBTD2, UBTF, UCHL1, UCHL3, UCHL5, UCP2, UFC1, UFM1, UGCG, UGDH, UGP2, UGT1A6, UGT2B7, UHRF1, UMOD, UNG, UPF1, UPF3B, UPK1A, UPK1B, UROD, USB1,
USF1, USH1C, USH1G, USP15, USP16, USP33, USP36, USP4, USP6, USP7, UTS2, UTS2R, VAMP4, VAPB, VARS1, VASP, VAV1, VCAM1, VCP, VDAC1, VDR, VEGFA, VEGFB, VEGFD, VHL,
VIM, VKORC1, VN1R1, VPS29, VPS35, VPS4A, VPS4B, VPS54, VRK1, VTI1A, VTN, VWF, WARS1, WBP2, WBP4, WDR5, WDR77, WDR82, WFIKKN1, WFIKKN2, WIF1, WNT1, WNT5A, WRN, WT1,
WWP1, XBP1, XIAP, XIST, XPA, XPC, XPO1, XPO5, XRCC2, XRCC4, XRCC5, XRCC6, YARS1, YARS2, YBX1, YIF1A, YWHAB, YWHAE, YWHAQ, YWHAZ, ZAP70, ZBP1, ZBTB17, ZFP36, ZFPM1,
ZHX1, ZMIZ2, ZNF350, ZNF593, ZNHIT2
